lung growth
Homo sapiens, Harmonizome dataset GO Biological Process Annotations 2015

The increase in size or mass of a lung. In all air-breathing vertebrates the lungs are developed from the ventral wall of the oesophagus as a pouch which divides into two sacs. In amphibians and many reptiles the lungs retain very nearly this primitive sac-like character, but in the higher forms the connection with the esophagus becomes elongated into the windpipe and the inner walls of the sacs become more and more divided, until, in the mammals, the air spaces become minutely divided into tubes ending in small air cells, in the walls of which the blood circulates in a fine network of capillaries. In mammals the lungs are more or less divided into lobes, and each lung occupies a separate cavity in the thorax. (Gene Ontology, GO_0060437)

Link: http://amigo.geneontology.org/amigo/term/GO:0060437
Set type: biological process

Genes (2):
SPRY2, RSPO2
